Organism: Drosophila melanogaster
Source: FlyBase gene groups

Members (9):
CG31743, pip, Tpst, CG13937, CG14024, St2, St4, St3, St1

Gene group: Unclassified sulfotransferases (STS-U)
Identifier: FBgg0001133
Parent terms: subgroup of Sulfotransferases (STS)
